microRNA set: dynactin binding (GO:0034452)
Species: Homo sapiens
Database: miEAA, GO Annotations indirect mature

microRNAs (453):
hsa-let-7a-3p hsa-let-7a-5p hsa-let-7b-3p hsa-let-7b-5p hsa-let-7d-3p hsa-let-7e-3p hsa-let-7f-1-3p hsa-let-7f-2-3p hsa-let-7f-5p hsa-miR-1-3p hsa-miR-100-5p hsa-miR-101-3p hsa-miR-105-5p hsa-miR-106a-5p hsa-miR-106b-5p hsa-miR-10a-5p hsa-miR-10b-5p hsa-miR-1183 hsa-miR-1185-1-3p hsa-miR-1185-2-3p hsa-miR-1224-3p hsa-miR-1227-5p hsa-miR-1233-3p hsa-miR-1233-5p hsa-miR-1234-3p
hsa-miR-124-3p hsa-miR-1245a hsa-miR-1246 hsa-miR-1247-3p hsa-miR-1249-5p hsa-miR-1250-3p hsa-miR-1252-3p hsa-miR-127-5p hsa-miR-1273c hsa-miR-1273h-5p hsa-miR-1277-5p hsa-miR-128-1-5p hsa-miR-128-2-5p hsa-miR-1289 hsa-miR-129-1-3p hsa-miR-129-5p hsa-miR-1293 hsa-miR-1297 hsa-miR-1301-3p hsa-miR-1304-3p hsa-miR-1307-3p hsa-miR-130a-3p hsa-miR-130b-3p hsa-miR-132-3p hsa-miR-132-5p
hsa-miR-1324 hsa-miR-134-3p hsa-miR-136-5p hsa-miR-141-3p hsa-miR-141-5p hsa-miR-142-5p hsa-miR-143-3p hsa-miR-144-3p hsa-miR-149-3p hsa-miR-150-5p hsa-miR-1537-5p hsa-miR-155-5p hsa-miR-15a-5p hsa-miR-15b-5p hsa-miR-16-5p hsa-miR-17-3p hsa-miR-17-5p hsa-miR-181a-3p hsa-miR-181a-5p hsa-miR-182-5p hsa-miR-1827 hsa-miR-183-5p hsa-miR-186-3p hsa-miR-186-5p hsa-miR-18a-5p
hsa-miR-190a-3p hsa-miR-191-5p hsa-miR-1910-3p hsa-miR-1910-5p hsa-miR-1915-5p hsa-miR-192-5p hsa-miR-193b-3p hsa-miR-194-5p hsa-miR-195-5p hsa-miR-199a-5p hsa-miR-19a-3p hsa-miR-19b-3p hsa-miR-200a-3p hsa-miR-203a-3p hsa-miR-204-3p hsa-miR-2052 hsa-miR-20a-5p hsa-miR-20b-5p hsa-miR-2114-5p hsa-miR-2115-5p hsa-miR-212-3p hsa-miR-215-5p hsa-miR-216a-5p hsa-miR-219b-3p hsa-miR-224-5p
hsa-miR-2276-3p hsa-miR-2278 hsa-miR-24-3p hsa-miR-2467-3p hsa-miR-25-5p hsa-miR-2681-5p hsa-miR-26a-1-3p hsa-miR-26a-5p hsa-miR-26b-5p hsa-miR-27a-3p hsa-miR-27b-5p hsa-miR-2861 hsa-miR-29a-3p hsa-miR-29a-5p hsa-miR-29b-3p hsa-miR-301a-3p hsa-miR-301b-3p hsa-miR-302a-3p hsa-miR-302b-3p hsa-miR-302c-3p hsa-miR-302d-3p hsa-miR-302e hsa-miR-302f hsa-miR-3065-3p hsa-miR-30b-3p
hsa-miR-3117-5p hsa-miR-3119 hsa-miR-3133 hsa-miR-3136-3p hsa-miR-3140-5p hsa-miR-3156-3p hsa-miR-3157-3p hsa-miR-3158-5p hsa-miR-3160-3p hsa-miR-3160-5p hsa-miR-3162-3p hsa-miR-3178 hsa-miR-3180 hsa-miR-3180-3p hsa-miR-3184-5p hsa-miR-3192-5p hsa-miR-3196 hsa-miR-3197 hsa-miR-3198 hsa-miR-32-5p hsa-miR-324-5p hsa-miR-326 hsa-miR-330-5p hsa-miR-335-5p hsa-miR-339-5p
hsa-miR-33a-3p hsa-miR-340-5p hsa-miR-346 hsa-miR-34c-5p hsa-miR-3529-3p hsa-miR-3606-3p hsa-miR-3612 hsa-miR-3613-3p hsa-miR-3622a-3p hsa-miR-3622b-3p hsa-miR-363-5p hsa-miR-3646 hsa-miR-3657 hsa-miR-3664-3p hsa-miR-3664-5p hsa-miR-3666 hsa-miR-3671 hsa-miR-3677-5p hsa-miR-3678-3p hsa-miR-3683 hsa-miR-3689a-3p hsa-miR-3689b-3p hsa-miR-3689c hsa-miR-369-3p hsa-miR-3691-3p
hsa-miR-371a-5p hsa-miR-371b-5p hsa-miR-372-3p hsa-miR-372-5p hsa-miR-373-3p hsa-miR-373-5p hsa-miR-374a-5p hsa-miR-374b-5p hsa-miR-375-3p hsa-miR-376c-3p hsa-miR-377-3p hsa-miR-378a-5p hsa-miR-382-5p hsa-miR-383-3p hsa-miR-3926 hsa-miR-3929 hsa-miR-3942-5p hsa-miR-409-3p hsa-miR-409-5p hsa-miR-410-3p hsa-miR-421 hsa-miR-423-5p hsa-miR-425-5p hsa-miR-4260 hsa-miR-4263
hsa-miR-4275 hsa-miR-4284 hsa-miR-4294 hsa-miR-4295 hsa-miR-4300 hsa-miR-4301 hsa-miR-4305 hsa-miR-4309 hsa-miR-4312 hsa-miR-4314 hsa-miR-432-5p hsa-miR-4324 hsa-miR-4327 hsa-miR-4329 hsa-miR-4433a-3p hsa-miR-4433b-3p hsa-miR-4465 hsa-miR-4478 hsa-miR-4483 hsa-miR-4486 hsa-miR-4505 hsa-miR-4508 hsa-miR-4510 hsa-miR-4519 hsa-miR-451b
hsa-miR-452-5p hsa-miR-4527 hsa-miR-4533 hsa-miR-4534 hsa-miR-4537 hsa-miR-454-3p hsa-miR-4638-5p hsa-miR-4639-3p hsa-miR-4643 hsa-miR-4646-5p hsa-miR-4649-3p hsa-miR-4662a-5p hsa-miR-4669 hsa-miR-4676-3p hsa-miR-4681 hsa-miR-4691-3p hsa-miR-4695-5p hsa-miR-4700-3p hsa-miR-4703-5p hsa-miR-4708-5p hsa-miR-4712-5p hsa-miR-4716-3p hsa-miR-4718 hsa-miR-4722-5p hsa-miR-4728-5p
hsa-miR-4731-5p hsa-miR-4742-3p hsa-miR-4747-5p hsa-miR-4768-3p hsa-miR-4770 hsa-miR-4772-3p hsa-miR-4777-5p hsa-miR-4779 hsa-miR-4786-5p hsa-miR-4789-5p hsa-miR-4793-5p hsa-miR-4796-3p hsa-miR-483-3p hsa-miR-485-5p hsa-miR-497-3p hsa-miR-4999-5p hsa-miR-501-5p hsa-miR-5011-5p hsa-miR-505-3p hsa-miR-5089-5p hsa-miR-510-3p hsa-miR-510-5p hsa-miR-511-3p hsa-miR-512-3p hsa-miR-512-5p
hsa-miR-513a-3p hsa-miR-513c-3p hsa-miR-514a-5p hsa-miR-5186 hsa-miR-518a-5p hsa-miR-518d-5p hsa-miR-518e-5p hsa-miR-518f-5p hsa-miR-5196-5p hsa-miR-519a-3p hsa-miR-519a-5p hsa-miR-519b-3p hsa-miR-519b-5p hsa-miR-519c-3p hsa-miR-519c-5p hsa-miR-519d-3p hsa-miR-520a-3p hsa-miR-520b-3p hsa-miR-520c-3p hsa-miR-520c-5p hsa-miR-520d-3p hsa-miR-520e-3p hsa-miR-520g-3p hsa-miR-520h hsa-miR-522-5p
hsa-miR-523-5p hsa-miR-526a-5p hsa-miR-526b-3p hsa-miR-527 hsa-miR-532-3p hsa-miR-541-3p hsa-miR-548a-3p hsa-miR-548ag hsa-miR-548ai hsa-miR-548ar-3p hsa-miR-548az-3p hsa-miR-548az-5p hsa-miR-548ba hsa-miR-548c-3p hsa-miR-548e-3p hsa-miR-548f-3p hsa-miR-548q hsa-miR-548s hsa-miR-548t-5p hsa-miR-548v hsa-miR-556-5p hsa-miR-5582-3p hsa-miR-5585-5p hsa-miR-5586-5p hsa-miR-5589-5p
hsa-miR-5590-3p hsa-miR-5591-5p hsa-miR-562 hsa-miR-5683 hsa-miR-5690 hsa-miR-5692a hsa-miR-5692b hsa-miR-5692c hsa-miR-5693 hsa-miR-5697 hsa-miR-570-5p hsa-miR-5700 hsa-miR-576-5p hsa-miR-577 hsa-miR-578 hsa-miR-5787 hsa-miR-580-5p hsa-miR-607 hsa-miR-6083 hsa-miR-6088 hsa-miR-6090 hsa-miR-6125 hsa-miR-6127 hsa-miR-6129 hsa-miR-6130
hsa-miR-6133 hsa-miR-615-3p hsa-miR-616-3p hsa-miR-616-5p hsa-miR-619-5p hsa-miR-628-5p hsa-miR-630 hsa-miR-640 hsa-miR-6499-3p hsa-miR-650 hsa-miR-6502-3p hsa-miR-6503-5p hsa-miR-6506-5p hsa-miR-6511a-5p hsa-miR-6513-3p hsa-miR-6514-5p hsa-miR-652-3p hsa-miR-661 hsa-miR-663b hsa-miR-665 hsa-miR-6726-5p hsa-miR-6730-3p hsa-miR-6731-5p hsa-miR-6732-3p hsa-miR-6741-5p
hsa-miR-6742-3p hsa-miR-6745 hsa-miR-6756-5p hsa-miR-6760-5p hsa-miR-6762-5p hsa-miR-6765-5p hsa-miR-6766-5p hsa-miR-6771-3p hsa-miR-6776-5p hsa-miR-6778-3p hsa-miR-6778-5p hsa-miR-6779-5p hsa-miR-6780a-5p hsa-miR-6785-5p hsa-miR-6786-5p hsa-miR-6787-3p hsa-miR-6790-3p hsa-miR-6794-3p hsa-miR-6794-5p hsa-miR-6797-5p hsa-miR-6798-5p hsa-miR-6799-5p hsa-miR-6804-3p hsa-miR-6806-5p hsa-miR-6808-5p
hsa-miR-6816-5p hsa-miR-6821-3p hsa-miR-6827-5p hsa-miR-6834-3p hsa-miR-6844 hsa-miR-6845-5p hsa-miR-6880-5p hsa-miR-6883-5p hsa-miR-6884-5p hsa-miR-6886-3p hsa-miR-6893-5p hsa-miR-6894-5p hsa-miR-7106-5p hsa-miR-7107-5p hsa-miR-7108-5p hsa-miR-7114-5p hsa-miR-7154-3p hsa-miR-7155-3p hsa-miR-7160-5p hsa-miR-744-5p hsa-miR-765 hsa-miR-766-3p hsa-miR-766-5p hsa-miR-769-5p hsa-miR-770-5p
hsa-miR-7843-3p hsa-miR-7847-3p hsa-miR-7853-5p hsa-miR-7977 hsa-miR-8055 hsa-miR-8063 hsa-miR-8064 hsa-miR-8079 hsa-miR-8082 hsa-miR-8085 hsa-miR-8485 hsa-miR-874-3p hsa-miR-877-3p hsa-miR-885-5p hsa-miR-892c-3p hsa-miR-9-5p hsa-miR-920 hsa-miR-92a-3p hsa-miR-92b-3p hsa-miR-93-5p hsa-miR-938 hsa-miR-939-5p hsa-miR-940 hsa-miR-942-5p hsa-miR-96-5p
hsa-miR-98-3p hsa-miR-98-5p hsa-miR-99b-3p
